Organism: Homo sapiens
Source: Probes & Drugs

Targets (8):
- KDR (kinase insert domain receptor): biochemical pActivity 7.51; cellular pActivity 8.91
- CSF1R (colony stimulating factor 1 receptor): biochemical pActivity 6.42
- PDGFRB (platelet derived growth factor receptor beta): biochemical pActivity 6.19
- EGFR (epidermal growth factor receptor): biochemical pActivity 4.98
- FLT1 (fms related receptor tyrosine kinase 1): biochemical pActivity 6.83
- KIT (KIT proto-oncogene, receptor tyrosine kinase): biochemical pActivity 6.63
- FLT4 (fms related receptor tyrosine kinase 4): biochemical pActivity 7.75
- ABL1 (ABL proto-oncogene 1, non-receptor tyrosine kinase): biochemical pActivity 5.55

Compound: AAL-993
